Organism: Homo sapiens
Source: miEAA, miRTarBase mature

microRNAs (36):
hsa-miR-7107-5p, hsa-miR-499b-5p, hsa-let-7b-5p, hsa-miR-670-3p, hsa-miR-4698, hsa-miR-150-5p, hsa-miR-186-3p, hsa-miR-6506-5p, hsa-miR-361-3p, hsa-miR-3156-3p, hsa-miR-617, hsa-miR-6848-3p, hsa-miR-147a, hsa-miR-1260a, hsa-miR-619-5p, hsa-miR-378a-3p, hsa-miR-5589-5p, hsa-miR-4707-3p, hsa-miR-1224-3p, hsa-miR-6778-3p, hsa-miR-1234-3p, hsa-miR-644a, hsa-miR-324-3p, hsa-miR-6843-3p, hsa-miR-454-3p,
hsa-miR-18a-3p, hsa-miR-1307-3p, hsa-miR-6075, hsa-miR-4638-5p, hsa-miR-1913, hsa-miR-6891-3p, hsa-miR-188-3p, hsa-miR-4731-5p, hsa-miR-6072, hsa-miR-3911, hsa-miR-1260b

microRNA set: MRPL37
